Organism: Homo sapiens
Source: DisGeNET, all sources
Class: Disease or Syndrome

Score below 0.1, mostly text-mined (8):
CFTR, ACHE, ALB, CRP, ESR1, SERPINE1, PLAU, TLR9

Disease: Paranasal Sinus Disorder
UMLS: C0030469
